# Glycolysis

Organism: Rattus norvegicus
Source: SMPDB, Enrichment Map gene sets
Note: members projected from human orthologs

Genes (12):
Pkm Gapdhs Tpi1l2 Slc2a13 Aldob Pgk2 Pfkp G6pc3 Galm Eno1 Gpi Bpgm

Identifier: SMP0063478
